# negative regulation of lysosome organization

Organism: Gallus gallus
Source: Gene Ontology annotations
Aspect: biological process
Evidence codes: IEA electronic annotation; ISS sequence or structural similarity

Any process that stops, prevents or reduces the frequency, rate or extent of lysosome organization.

Genes annotated directly (3):
- FLCN (folliculin): involved in, IEA
- FNIP1 (folliculin interacting protein 1): involved in, ISS
- MTOR (mechanistic target of rapamycin): involved in, IEA

Identifier: GO:1905672
Synonyms: down regulation of lysosome organisation; down regulation of lysosome organization; down-regulation of lysosome organisation; down-regulation of lysosome organization; downregulation of lysosome organisation; downregulation of lysosome organization
Parent terms: is a negative regulation of organelle organization; is a regulation of lysosome organization
Regulates: negatively regulates lysosome organization
